# cap-dependent translational initiation

Organism: Mus musculus
Source: Gene Ontology annotations
Aspect: biological process
Evidence codes: IEA electronic annotation; ISO sequence orthology; ISS sequence or structural similarity; NAS non-traceable author statement

The process where the cap structure, composed of a 7- methylguanosine (m7G) group and associated cap-binding proteins, located at the 5' end of an mRNA molecule, which serves as a molecular tag that marks the spot where the 40S ribosomal subunit, is recruited and will then scan in a 5' to 3' direction until an AUG codon is encountered in an appropriate sequence context to initiate mRNA translation.

Genes annotated directly (5):
- Eif3d (eukaryotic translation initiation factor 3, subunit D): involved in, ISS; IEA; ISO
- Mif4gd (MIF4G domain containing): involved in, IEA; ISO
- Ncbp1 (nuclear cap binding protein subunit 1): involved in, NAS PMID:19648179
- Ncbp2 (nuclear cap binding protein subunit 2): involved in, NAS PMID:19648179
- Slbp (stem-loop binding protein): involved in, IEA; ISO

Complexes and other annotated entities (1):
- Nuclear cap-binding complex: involved in, NAS PMID:19648179

Identifier: GO:0002191
Parent terms: is a cytoplasmic translational initiation
